Organism: Mus musculus
Source: Rat Genome Database disease ontology annotations
Evidence codes: IMP mutant phenotype; ISO sequence orthology

Genes annotated directly (24):
- Aagab (alpha- and gamma-adaptin binding protein): ISO from ClinVar PMID:23448244
- Abca12 (ATP-binding cassette, sub-family A member 12): ISO from ClinVar PMID:25741868
- Abhd5 (abhydrolase domain containing 5): ISO from ClinVar PMID:22373837
- Ahcy (S-adenosylhomocysteine hydrolase): ISO from ClinVar PMID:19177456
- Alox12b (arachidonate 12-lipoxygenase, 12R type): ISO from ClinVar PMID:16116617
- Asprv1 (aspartic peptidase, retroviral-like 1): ISO from OMIA PMID:28249031
- Cftr (CF transmembrane conductance regulator): ISO from ClinVar PMID:12007216
- Col7a1 (collagen, type VII, alpha 1): ISO from ClinVar PMID:28492532
- Dsp (desmoplakin): ISO from ClinVar PMID:25741868
- Gjb2 (gap junction protein, beta 2): ISO from CTD PMID:16172043
- Gm25541 (predicted gene, 25541): ISO from ClinVar PMID:25741868
- Igfbp3 (insulin-like growth factor binding protein 3): ISO PMID:18780604
- Kmt2d (lysine (K)-specific methyltransferase 2D): ISO from ClinVar PMID:25741868
- Krt1 (keratin 1): ISO from ClinVar PMID:25741868
- Krt2 (keratin 2): susceptibility, ISO PMID:7524919
- Mdm2 (MDM2 proto-oncogene): ISO PMID:24005053 | treatment, ISO PMID:24005053
- Nipal4 (NIPA-like domain containing 4): ISO from ClinVar PMID:15317751
- Pnpla1 (patatin-like phospholipase domain containing 1): ISO from CTD PMID:22246504; ISO from ClinVar PMID:25741868
- Spink5 (serine peptidase inhibitor, Kazal type 5): ISO from ClinVar PMID:25741868
- Spint1 (serine protease inhibitor, Kunitz type 1): IMP PMID:18832587
- St14 (suppression of tumorigenicity 14 (colon carcinoma)): ISO from ClinVar PMID:25741868
- Supv3l1 (suppressor of var1, 3-like 1 (S. cerevisiae)): ISO from CTD PMID:19145458
- Tgm1 (transglutaminase 1, K polypeptide): ISO from ClinVar PMID:25741868
- Tnfrsf13b (tumor necrosis factor receptor superfamily, member 13b): ISO from ClinVar PMID:16007087

Genes annotated directly: ISO from ClinVar (4):
Cic, Clcn5, Il2rb, Sts

Further genes annotated to more specific terms (49):
- Aldh3a2 (aldehyde dehydrogenase family 3, subfamily A2)
- Aloxe3 (arachidonate lipoxygenase 3)
- Ap1b1 (adaptor protein complex AP-1, beta 1 subunit)
- Brca2 (breast cancer 2, early onset)
- Carmil2 (capping protein regulator and myosin 1 linker 2)
- Casp14 (caspase 14)
- Cers3 (ceramide synthase 3)
- Cirop (ciliated left-right organizer metallopeptidase)
- Cldn1 (claudin 1)
- Cst6 (cystatin E/M)
- Cyp4f39 (cytochrome P450, family 4, subfamily f, polypeptide 39)
- Ebp (EBP cholestenol delta-isomerase)
- Elovl1 (ELOVL fatty acid elongase 1)
- Elovl4 (ELOVL fatty acid elongase 4)
- Ercc2 (excision repair cross-complementing rodent repair deficiency, complementation group 2)
- Flg (filaggrin)
- Gba1 (glucosylceramidase beta 1)
- Gjb3 (gap junction protein, beta 3)
- Gjb4 (gap junction protein, beta 4)
- Gtf2h5 (general transcription factor IIH, polypeptide 5)
- Jup (junction plakoglobin)
- Klk11 (kallikrein related-peptidase 11)
- Krt10 (keratin 10)
- Krt14 (keratin 14)
- Krt5 (keratin 5)
- Lamb3 (laminin, beta 3)
- Lbr (lamin B receptor)
- Lipn (lipase family member N)
- Lrp1 (low density lipoprotein receptor-related protein 1)
- Mbtps2 (membrane-bound transcription factor peptidase, site 2)
- Mefv (Mediterranean fever)
- Mplkip (M-phase specific PLK1 intereacting protein)
- Nsdhl (NAD(P) dependent steroid dehydrogenase-like)
- Orai1 (ORAI calcium release-activated calcium modulator 1)
- Phgdh (3-phosphoglycerate dehydrogenase)
- Piezo2 (piezo-type mechanosensitive ion channel component 2)
- Piga (phosphatidylinositol glycan anchor biosynthesis, class A)
- Pigl (phosphatidylinositol glycan anchor biosynthesis, class L)
- Pnpla2 (patatin-like phospholipase domain containing 2)
- Prss8 (serine protease 8 (prostasin))
- Psat1 (phosphoserine aminotransferase 1)
- Sdr9c7 (4short chain dehydrogenase/reductase family 9C, member 7)
- Slc27a4 (solute carrier family 27 (fatty acid transporter), member 4)
- Srebf1 (sterol regulatory element binding transcription factor 1)
- Stim1 (stromal interaction molecule 1)
- Sult2b1 (sulfotransferase family, cytosolic, 2B, member 1)
- Tnnt2 (troponin T2, cardiac)
- Ugcg (UDP-glucose ceramide glucosyltransferase)
- Vps33b (vacuolar protein sorting 33B)

Disease: ichthyosis
A skin disease characterized by drying and scaling of skin with the accumulation of thick scales and cracks that may be painful or bleed.
Identifier: DOID:1697
Synonyms: ichthyoses; non-syndromic ichthyosis; xeroderma; xerodermas
Parent terms: is a keratosis; is a Skin Abnormalities; is a Infant, Newborn, Diseases
Child terms with annotated genes: Stormorken syndrome (2); autosomal recessive congenital ichthyosis (35); bullous congenital ichthyosiform erythroderma (2); Neu-Laxova syndrome 1 (2); keratosis pilaris atrophicans (2); photosensitive trichothiodystrophy 1 (4); CHIME syndrome (1); Sjogren-Larsson syndrome (2); X-linked ichthyosis (1); ichthyosis vulgaris (3); epidermolytic hyperkeratosis (9); Keratoderma-Ichthyosis-Deafness Syndrome, Autosomal Recessive (1); Ichthyosis, Spastic Quadriplegia, and Mental Retardation (1); Ichthyosis Hystrix (2); Ichthyosis Prematurity Syndrome (1); IFAP Syndrome (3); Ichthyosis with Erythrokeratoderma (1); Lamellar Ichthyosis, Autosomal Dominant Form (1); Ichthyosis Exfoliativa (1); Keratitis-Ichthyosis-Deafness Syndrome (2); ICHTHYOTIC KERATODERMA, SPASTICITY, HYPOMYELINATION, AND DYSMORPHIC FACIAL FEATURES (1); ichthyosis, leukocyte vacuoles, alopecia, and sclerosing cholangitis (1); HID Syndrome (1)
